Set: PMC8068315-NIHMS1689264-supplement-3.xlsx-2 NoDrug Up-Gene
Species: Homo sapiens
Database: Enrichr library Rummagene signatures
Study: PMC8068315
Set type: gene sets mined from supplementary tables of open-access papers
Resource: https://rummagene.com/

Labelled up (49):
AURKC, CDC14B, CDC14C, CDK3, CERK, CLK1, CTDSPL2, DUSP12, EPHA5, FGFR1, INPP4B, INPP5J, MAP3K11, MAP3K13, MAST1, MAST4, MTMR10, MTMR14, MTMR2, MTMR7, NME4, PI4KB, PIK3C2G, PKDCC, PLPPR4,
PPM1B, PPM1E, PPP1R16A, PPP1R3D, PPP1R7, PPP3CB, PPP3CC, PPP3R2, PPP4R2, PPTC7, PTP4A3, PTPN12, PTPN2, PTPRK, PTPRN, PTPRU, RIPK3, RPAP2, SACM1L, SBK1, SGPP1, TEK, TNK2, VRK1
